# platelet count

Organism: Homo sapiens
Source: Harmonizome dataset GAD Gene-Disease Associations
Set type: disease
Association: gene-disease associations curated from genetic association studies
Measurement: genetic association by data aggregation from genome-wide association and other genetic association studies

The number of PLATELETS per unit volume in a sample of venous BLOOD. (Experimental Factor Ontology, EFO_0004309)

Genes (85):
FEN1, BRF1, KALRN, NFE2, GRIP1, GRTP1, RNF145, TRPV4, PTPN11, OSBPL6, SP140L, MRAS, TSG101, GP1BA, MACROD2, SLC6A1, EXOC3L4, PLEC, ARHGEF3, DNM3, BAK1, CAPN9, CD36, BAD, SLFN14,
SORBS1, MEF2C, SOX5, PRKN, CABLES1, GPC6, CNNM1, NAALADL2, SGCZ, SP140, CNTN4, CARMIL1, THPO, TPM4, ABCC4, DOCK8, EYS, IRF1, GCKR, LRRC4B, TMEM121B, ACAD10, ZFPM2, SLC12A7, JMJD1C,
TMCC2, COL24A1, MAK, HLA-DOA, CARINH, THADA, CBL, ITPK1, BAZ2A, EHD3, BCAS3, CD109, PARD3B, FAR2, TPM1, RAD51B, BET1L, RALYL, TAOK1, TRAPPC6B, MIA2, BRD3, ANKMY1, NELL1, CDKN2A,
PLCB4, RPS6KA2, F2R, CFAP251, MYOF, MPL, AP2B1, PRELID3B, NPAS3, KCNQ1
